Organism: Rattus norvegicus
Source: miEAA, MNDR mature

microRNAs (1):
- rno-miR-1-3p

microRNA set: Wounds and injuries
